Organism: Homo sapiens
Source: Enrichr library Rummagene transcription factors
Set type: gene sets mined from supplementary tables of open-access papers
Resource: https://rummagene.com/

Genes (10):
- ATP1A1 (ATPase Na+/K+ transporting subunit alpha 1)
- EPHB3 (EPH receptor B3)
- GNA11 (G protein subunit alpha 11)
- ITGB8 (integrin subunit beta 8)
- KCNQ1 (potassium voltage-gated channel subfamily Q member 1)
- PLA2G2C (phospholipase A2 group IIC)
- PPP1CC (protein phosphatase 1 catalytic subunit gamma)
- PTK2B (protein tyrosine kinase 2 beta)
- TAAR1 (trace amine associated receptor 1)
- VEGFD (vascular endothelial growth factor D)

Set: PMC3102637-1471-2105-12-99-S2.XLSX-11 Sigpathways In AA P 0 001-Unnamed 39 TEAD1
Study: PMC3102637
